Organism: Sus scrofa
Source: Gene Ontology annotations
Aspect: biological process
Evidence codes: IBA biological aspect of ancestor

Genes annotated directly (1):
- LHCGR (luteinizing hormone/choriogonadotropin receptor): involved in, IBA

Further genes annotated to more specific terms (13):
STAT5B, STAT5A, INHBA, FSHB, ZNF830, FSHR, SLIT2, NPPC, SLIT3, TNFAIP6, NPR2, BMPR1B, NRIP1

GO term: ovulation cycle process
A process involved in the sexual cycle seen in females, often with physiologic changes in the endometrium that recur at regular intervals during the reproductive years.
Identifier: GO:0022602
Parent terms: is a reproductive process; is a rhythmic process; part of ovulation cycle
Child terms with annotated genes: ovulation from ovarian follicle (1); ovarian follicle rupture (1); preantral ovarian follicle growth (1); antral ovarian follicle growth (4); ovarian cumulus expansion (2); luteinization (3); luteolysis (2); follicle-stimulating hormone signaling pathway (2); progesterone secretion (1)
